Organism: Bos taurus
Source: Gene Ontology annotations
Aspect: biological process
Evidence codes: IEA electronic annotation

Genes annotated directly (1):
- SLC9A1 (solute carrier family 9 member A1): involved in, IEA

GO term: regulation of the force of heart contraction by cardiac conduction
A cardiac conduction process that modulates the extent of heart contraction, changing the force with which blood is propelled.
Identifier: GO:0086092
Parent terms: is a regulation of the force of heart contraction; is a cardiac conduction
